# ICHAD syndrome

Organism: Rattus norvegicus
Source: Rat Genome Database disease ontology annotations
Evidence codes: ISO sequence orthology

An immune system disease characterized by onset of immunodysregulation, craniofacial anomalies, hearing impairment, athelia, and developmental delay soon after birth or in early infancy that has material basis in heterozygous gain-of-function mutation in the IKZF2 gene on chromosome 2q34. Affected individuals have recurrent, mainly respiratory, infections and may have autoimmune features.

Genes annotated directly (1):
- Ikzf2 (IKAROS family zinc finger 2): ISO from OMIM; ISO from ClinVar PMID:25741868

Identifier: DOID:0070796
Synonyms: ICHAD; immunodysregulation, craniofacial anomalies, hearing impairment, athelia, and developmental delay
Parent terms: is a autosomal dominant disease; is a immune system disease; is a Amastia; is a Hearing Loss; is a Developmental Disabilities; is a Craniofacial Abnormalities
